Phenotype: hypothalamus development
Species: Danio rerio
Database: ZFIN single-gene phenotypes, by affected structure or process
Description: The progression of the hypothalamus region of the forebrain, from its initial formation to its mature state.
Identifier: GO:0021854
Parent terms: is a animal gross anatomical part developmental process; part of diencephalon development; part of limbic system development
Child terms with annotated genes: hypothalamus cell migration (3); hypothalamus cell differentiation (6)
Aspect: biological process

Genes whose perturbation gives this phenotype (6):
- fezf1 (FEZ family zinc finger 1): (disrupted) WT + MO1-fezf1 + MO2-fezf1 ZDB-PUB-071219-19
- nsfa (N-ethylmaleimide-sensitive factor a): (disrupted) nsfa<st53/st53> ZDB-PUB-090629-25
- rbfox1 (RNA binding fox-1 homolog 1): (disrupted) WT + MO1-rbfox1 + MO2-rbfox1 ZDB-PUB-071219-19
- sox14 (SRY-box transcription factor 14): (disrupted) WT + MO1-sox14 + MO2-sox14 ZDB-PUB-071219-19
- wnt8b (wingless-type MMTV integration site family, member 8b): (disrupted) WT + MO2-wnt8b ZDB-PUB-061020-59
- zic1 (zic family member 1 (odd-paired homolog, Drosophila)): (process quality) WT + MO4-zic1 ZDB-PUB-090622-3

Further genes annotated to more specific terms (6):
igsf10, lgr4, arnt2, cars2, lef1, sim1a
